Organism: Mus musculus
Source: Gene Ontology annotations
Aspect: molecular function
Evidence codes: EXP inferred from experiment; IBA biological aspect of ancestor; IDA direct assay; IEA electronic annotation; IMP mutant phenotype; ISO sequence orthology; ISS sequence or structural similarity

Genes annotated directly (7):
- Aicda: enables, IDA PMID:10373455; IMP PMID:12692563; EXP PMID:24279473; IBA; 2 more
- Pycr3 (pyrroline-5-carboxylate reductase 3): enables, ISO
- Apobec3 (apolipoprotein B mRNA editing enzyme, catalytic polypeptide 3): enables, IBA; ISO
- Apobec2 (apolipoprotein B mRNA editing enzyme, catalytic polypeptide 2): enables, IDA PMID:10403781; IBA; IEA; ISO PMID:10403781
- Apobec1 (apolipoprotein B mRNA editing enzyme, catalytic polypeptide 1): enables, ISO; IBA
- Cda: enables, IDA PMID:16784234; IDA (occurs in cytosol) PMID:5651639; IEA; ISO (part of CMP catabolic process; occurs in cytosol); 3 more
- Cdadc1: enables, ISS; IEA; ISO

GO term: cytidine deaminase activity
Catalysis of the reaction: cytidine + H+ + H2O = uridine + NH4 and deoxycytidine + H+ + H2O = deoxyuridine + NH4+.
Identifier: GO:0004126
Synonyms: (deoxy)cytidine deaminase activity
Parent terms: is a hydrolase activity, acting on carbon-nitrogen (but not peptide) bonds, in cyclic amidines; is a deaminase activity
